secondary amenorrhea
Homo sapiens, Harmonizome dataset GWASdb SNP-Phenotype Associations

Link: http://jjwanglab.org/gwasdb/gwasdb2/gwasdb2/go_trait/HP:0000869
Set type: phenotype
Association: gene-phenotype associations by manual GWAS curation
Measurement: genetic association by data aggregation from genome-wide association and other genetic association studies

Genes (43):
MCM8, TMEM150B, UIMC1, HELQ, PRIM1, RHBDL2, PRRC2A, ASH2L, TLK1, POLG, FNDC4, SYCP2L, BRSK1, TDRD3, EXO1, NLRP11, METAP1D, NUSAP1, KPNA3, BANP, PNP, ADGRA2, SLC44A4, TLE4, TRAF3IP2-AS1,
FLJ32955, DYNC1H1, SGIP1, RNF44, VCAN, SHISAL2A, DYNC2H1, DAZAP1, LRRC41, PADI2, MCTP1, NDUFA11, PRKN, WRN, ARHGAP22, PRIMPOL, PRPF31, EGF
